Delomys sublineatus: curated Gene Ontology annotations
Source: UniProt-GOA
Evidence codes: ISS sequence or structural similarity

mitochondrial inner membrane (cellular component, GO:0005743)
- MT-CYB (Cytochrome b): located in, ISS
